Phenotype: Polycoria
Species: Homo sapiens
Database: Human Phenotype Ontology gene annotations
Description: Multiple pupils.
Identifier: HP:0011500
Synonyms: Multiple pupils
Parent terms: is a Abnormal pupil morphology

Genes with this phenotype in their diseases (2):
- COL4A1 (collagen type IV alpha 1 chain): brain small vessel disease 1 with or without ocular anomalies (OMIM:175780, very rare)
- PITX2 (paired like homeodomain 2): Axenfeld-Rieger syndrome type 1 (OMIM:180500)
